# vesicle-mediated transport to the plasma membrane

Organism: Bos taurus
Source: Gene Ontology annotations
Aspect: biological process
Evidence codes: IEA electronic annotation

The directed movement of substances to the plasma membrane in transport vesicles that fuse with the plasma membrane by exocytosis.

Genes annotated directly: involved in, IEA (7):
RAB10, RAB8A, RAB8B, STX7, VAMP4, VAMP8, VTI1B

Further genes annotated to more specific terms (87):
VTI1A SCRIB CEP19 ANKRD27 ANK3 EXOC2 RAB11B CCDC93 VPS29 EXOC4 WASHC1 SNX17 PREPL RAB17 GGA2 VPS26A SPTBN1 ARL3 RAB34 MICALL1 HGS SNF8 GGA3 MYO1D VPS35
SORL1 STXBP5L SNX4 DENND1C RABEP1 DENND1A VPS50 LMTK2 RAB13 VPS53 DYNC1LI1 SYS1 SEC16A BLZF1 DENND1B AMN GGA1 LLGL1 SNX3 VPS26C ERBIN VPS13B KRT18 NSF EXOC6B
VAMP7 TM9SF4 VPS35L STX16 SEC23A SEC13 GRIP2 VPS51 RAB31 RAB11FIP4 COMMD1 ARF6 ANKRD50 SNX30 EXOC8 NSG1 LRRC7 CCDC22 DYNLT1 SNX27 EHBP1L1 STX3 RAB7A RAB26 EHD1
GOLPH3L GOLGA7 RAB14 VPS52 PHAF1 RAB11A SACM1L EHD4 PTPN23 ARFRP1 EXOC6 VAMP5

Identifier: GO:0098876
Parent terms: is a vesicle-mediated transport; is a localization within membrane
Child terms with annotated genes: Golgi to plasma membrane transport (36); endocytic recycling (55); neurotransmitter receptor transport to plasma membrane (10)
